Cephalophorus rufilatus: curated Gene Ontology annotations
Source: UniProt-GOA
Evidence codes: ISS sequence or structural similarity

mitochondrial inner membrane (cellular component, GO:0005743)
- MT-CYB (Cytochrome b): located in, ISS
